oocyte morphogenesis
Danio rerio, FishEnrichr library Phenotype GeneRIF Predicted zscore

Set type: genes predicted for the term from their co-expression with genes already linked to it

Genes (125):
ahctf1, asb11, aspm, atp2b1a, aurka, aurkb, axin1, bmb, brca2, brd2a, buc, ca15b, caprin2, ccnd1, cdc25b, cdc6, cdh1, cdk2, cdt1, cep72, cfap53, cnot8, cnp, ctcf, ctnna1,
cxcr4a, cyp11a1.1, daw1, ddx39ab, desi2, dkc1, drc4, dtl, dvl2, elavl1a, elavl2, elovl7b, eomesa, epb41l5, epcam, esco2, ezh2, fbl, gsdf, gspt1l, hcfc1a, hdac1, hells, her5, hmmr,
ift56, irag2, jmjd6, kif11, kif17, lnx2b, mapk14a, med27, mid1ip1l, mkks, mos, mtrex, mych, mylipa, nanog, ncapd2, ncaph, ninl, nipblb, nucleolin, nus1, nusap1, ofd1, pak4, piwil1,
plk1, pnn, poc1b, porcnl, pou5f3, prmt6, pwp2h, rac1a, racgap1, rarab, rbpja, ror2, rrm2, ruvbl1, ruvbl2, ryk, sall4, sass6, slc25a25a, slc2a10, slc43a1a, smad5, smyd5, snai1a, snu13b,
snw1, sox11b, sox19b, sox3, sp1, ssrp1a, st14a, stm, sycp1, tbp, tbx16, tdgf1, tjp3, tmprss4a, tnpo2a, top2a, ttk, uhrf1, unga, vox, vrtn, wdr43, zar1, zp2.5, zp3
